Gene set: actg1
Organism: Homo sapiens
Source: Harmonizome dataset GeneRIF Biological Term Annotations
Set type: biological term
Association: gene-biological term associations from literature-supported statements describing functions of genes
Measurement: association by literature curation
actin gamma 1. Actins are highly conserved proteins that are involved in various types of cell motility, and maintenance of the cytoskeleton. In vertebrates, three main groups of actin isoforms, alpha, beta and gamma have been identified. The alpha actins are found in muscle tissues and are a major constituent of the contractile apparatus. The beta and gamma actins co-exist in most cell types as components of the cytoskeleton, and as mediators of internal cell motility. Actin, gamma 1, encoded by this gene, is a cytoplasmic actin found in non-muscle cells. Mutations in this gene are associated with DFNA20/26, a subtype of autosomal dominant non-syndromic sensorineural progressive hearing loss. Alternative splicing results in multiple transcript variants.[provided by RefSeq, Jan 2011] (NCBI Entrez Gene Database, 71)

Genes (3):
- ACTB (actin beta)
- ACTG1 (actin gamma 1)
- ASAP3 (ArfGAP with SH3 domain, ankyrin repeat and PH domain 3)
